PMC478571 F3
Homo sapiens, Enrichr library PFOCR Pathways 2023

Study: PMC478571
Set type: genes read from a pathway figure of a published paper
Resource: https://pfocr.wikipathways.org/

Genes (26):
ABL1 CDC25A CDC45 CDC6 CDC7 CDK2 CDK4 CDK7 DBF4 HDAC5 MCM2 MCM3 MCM4 MCM5 MCM6 MCM7 ORC2 ORC3 ORC4 ORC5 ORC6 PCNA POLD4 RB1 RBL1
SKP2
